Gene list: GOMF__2E_ENOYL_COA_HYDRATASE_ACTIVITY
Species: Homo sapiens
Database: MSigDB 2026.2.Hs, GO molecular function
Description: (2E)-enoyl-CoA hydratase activity
Exact source: GO:0080023

Members (5):
- HACD1 (3-hydroxyacyl-CoA dehydratase 1)
- HACD2 (3-hydroxyacyl-CoA dehydratase 2)
- HACD3 (3-hydroxyacyl-CoA dehydratase 3)
- HACD4 (3-hydroxyacyl-CoA dehydratase 4)
- HSD17B4 (hydroxysteroid 17-beta dehydrogenase 4)
